internode region of axon
Bos taurus, Gene Ontology annotations

An axon part that is located between the nodes of Ranvier and surrounded by compact myelin sheath.

Identifier: GO:0033269
Synonyms: internode
Parent terms: is a cellular anatomical structure; part of main axon
Aspect: cellular component
Evidence codes: IBA biological aspect of ancestor; IEA electronic annotation

Genes annotated directly (3):
- TUBB4A (tubulin beta 4A class IVa): located in, IEA
- MBP (myelin basic protein): is active in, IBA
- ERMN (ermin): is active in, IBA | located in, IEA
